Gene list: aif1
Organism: Homo sapiens
Source: Harmonizome dataset GeneRIF Biological Term Annotations
Set type: biological term
Association: gene-biological term associations from literature-supported statements describing functions of genes
Measurement: association by literature curation
allograft inflammatory factor 1. This gene is induced by cytokines and interferon. Its protein product is thought to be involved in negative regulation of growth of vascular smooth muscle cells, which contributes to the anti-inflammatory response to vessel wall trauma. Three transcript variants encoding different isoforms have been found for this gene. [provided by RefSeq, Sep 2008] (NCBI Entrez Gene Database, 199)

Genes (9):
- AIF1 (allograft inflammatory factor 1)
- AKT1 (AKT serine/threonine kinase 1)
- BAD (BCL2 associated agonist of cell death)
- CCND1 (cyclin D1)
- PTGS2 (prostaglandin-endoperoxide synthase 2)
- RAC1 (Rac family small GTPase 1)
- TLR2 (toll like receptor 2)
- TLR4 (toll like receptor 4)
- TNF (tumor necrosis factor)
